Kidney-L3-Plasmacytoid Dendritic
Homo sapiens, Enrichr library Azimuth 2023

Set type: marker genes of a cell type
Resource: https://azimuth.hubmapconsortium.org/

Genes (9):
LINC00996, RUBCNL, LINC01478, BCL11A, CUX2, VASH2, NIBAN3, CLIC3, FLT3
